# SB-373598

Organism: Homo sapiens
Source: Probes & Drugs

Targets (92):
- AAK1 (AP2 associated kinase 1): inhibitor; biochemical pActivity 6.55
- ABL1 (ABL proto-oncogene 1, non-receptor tyrosine kinase): inhibitor; biochemical pActivity 6.76
- ABL2 (ABL proto-oncogene 2, non-receptor tyrosine kinase): inhibitor; biochemical pActivity 6.48
- ATM (ATM serine/threonine kinase): inhibitor; biochemical pActivity 7.41
- ATR (ATR checkpoint kinase): inhibitor; biochemical pActivity 6.22
- AURKA (aurora kinase A): inhibitor; biochemical pActivity 6.53
- AURKB (aurora kinase B): inhibitor; biochemical pActivity 6.33
- AXL (AXL receptor tyrosine kinase): inhibitor; biochemical pActivity 6.11
- BCR (BCR activator of RhoGEF and GTPase): inhibitor; biochemical pActivity 6.61
- BMP2K (BMP2 inducible kinase): inhibitor; biochemical pActivity 6.32
- BTK (Bruton tyrosine kinase): inhibitor; biochemical pActivity 6.91
- BUB1 (BUB1 mitotic checkpoint serine/threonine kinase): inhibitor; biochemical pActivity 5.77
- CAMKK2 (calcium/calmodulin dependent protein kinase kinase 2): inhibitor; biochemical pActivity 6.23
- CDK7 (cyclin dependent kinase 7): inhibitor; biochemical pActivity 7.03
- CDKL5 (cyclin dependent kinase like 5): inhibitor; biochemical pActivity 5.86
- CHEK1 (checkpoint kinase 1): inhibitor; biochemical pActivity 6.0
- CLK1 (CDC like kinase 1): inhibitor; biochemical pActivity 6.56
- CLK4 (CDC like kinase 4): inhibitor; biochemical pActivity 6.61
- CSK (C-terminal Src kinase): inhibitor; biochemical pActivity 6.56
- CSNK2A1 (casein kinase 2 alpha 1): inhibitor; biochemical pActivity 6.5
- CSNK2A2 (casein kinase 2 alpha 2): inhibitor; biochemical pActivity 6.52
- CSNK2A3 (casein kinase 2 alpha 3): inhibitor; biochemical pActivity 6.5
- EPHA1 (EPH receptor A1): inhibitor; biochemical pActivity 6.68
- EPHA2 (EPH receptor A2): inhibitor; biochemical pActivity 7.06
- EPHA4 (EPH receptor A4): inhibitor; biochemical pActivity 6.41
- EPHA5 (EPH receptor A5): inhibitor; biochemical pActivity 6.56
- EPHB1 (EPH receptor B1): inhibitor; biochemical pActivity 6.43
- EPHB2 (EPH receptor B2): inhibitor; biochemical pActivity 6.96
- EPHB3 (EPH receptor B3): inhibitor; biochemical pActivity 6.26
- EPHB4 (EPH receptor B4): inhibitor; biochemical pActivity 6.89
- EPHB6 (EPH receptor B6): inhibitor; biochemical pActivity 6.21
- ERCC2 (ERCC excision repair 2, TFIIH core complex helicase subunit): inhibitor; biochemical pActivity 6.94
- FER (FER tyrosine kinase): inhibitor; biochemical pActivity 6.74
- FGFR1 (fibroblast growth factor receptor 1): inhibitor; biochemical pActivity 5.9
- FLT3 (fms related receptor tyrosine kinase 3): inhibitor; biochemical pActivity 5.82
- FLT4 (fms related receptor tyrosine kinase 4): inhibitor; biochemical pActivity 6.32
- FRK (fyn related Src family tyrosine kinase): inhibitor; biochemical pActivity 6.48
- FYN (FYN proto-oncogene, Src family tyrosine kinase): inhibitor; biochemical pActivity 6.6
- GAK (cyclin G associated kinase): inhibitor; biochemical pActivity 6.78
- GSK3A (glycogen synthase kinase 3 alpha): inhibitor; biochemical pActivity 6.98
- GSK3B (glycogen synthase kinase 3 beta): inhibitor; biochemical pActivity 6.75
- HCK (HCK proto-oncogene, Src family tyrosine kinase): inhibitor; biochemical pActivity 6.51
- LATS1 (large tumor suppressor kinase 1): inhibitor; biochemical pActivity 6.0
- LCK (LCK proto-oncogene, Src family tyrosine kinase): inhibitor; biochemical pActivity 6.86
- LYN (LYN proto-oncogene, Src family tyrosine kinase): inhibitor; biochemical pActivity 6.68
- MAP3K11 (mitogen-activated protein kinase kinase kinase 11): inhibitor; biochemical pActivity 5.98
- MARK2 (microtubule affinity regulating kinase 2): inhibitor; biochemical pActivity 5.87
- MARK3 (microtubule affinity regulating kinase 3): inhibitor; biochemical pActivity 5.89
- MARK4 (microtubule affinity regulating kinase 4): inhibitor; biochemical pActivity 6.05
- MELK (maternal embryonic leucine zipper kinase): inhibitor; biochemical pActivity 6.0
- MERTK (MER proto-oncogene, tyrosine kinase): inhibitor; biochemical pActivity 5.73
- MTOR (mechanistic target of rapamycin kinase): inhibitor; biochemical pActivity 6.34
- MYLK3 (myosin light chain kinase 3): inhibitor; biochemical pActivity 6.01
- NUAK1 (NUAK family kinase 1): inhibitor; biochemical pActivity 6.54
- NUAK2 (NUAK family kinase 2): inhibitor; biochemical pActivity 6.11
- PAK4 (p21 (RAC1) activated kinase 4): inhibitor; biochemical pActivity 6.53
- PAK6 (p21 (RAC1) activated kinase 6): inhibitor; biochemical pActivity 6.38
- PHKG2 (phosphorylase kinase catalytic subunit gamma 2): inhibitor; biochemical pActivity 6.06
- PIK3CG (phosphatidylinositol-4,5-bisphosphate 3-kinase catalytic subunit gamma): inhibitor; biochemical pActivity 5.95
- PIM1 (Pim-1 proto-oncogene, serine/threonine kinase): inhibitor; biochemical pActivity 6.03
- PIP4K2C (phosphatidylinositol-5-phosphate 4-kinase type 2 gamma): inhibitor; biochemical pActivity 5.99
- PKN1 (protein kinase N1): inhibitor; biochemical pActivity 5.93
- PKN3 (protein kinase N3): inhibitor; biochemical pActivity 6.25
- PLK4 (polo like kinase 4): inhibitor; biochemical pActivity 6.56
- PRKAA1 (protein kinase AMP-activated catalytic subunit alpha 1): inhibitor; biochemical pActivity 6.56
- PRKAA2 (protein kinase AMP-activated catalytic subunit alpha 2): inhibitor; biochemical pActivity 6.16
- PRKACB (protein kinase cAMP-activated catalytic subunit beta): inhibitor; biochemical pActivity 5.83
- PRKAG1 (protein kinase AMP-activated non-catalytic subunit gamma 1): inhibitor; biochemical pActivity 6.67
- PRKAG2 (protein kinase AMP-activated non-catalytic subunit gamma 2): inhibitor; biochemical pActivity 5.86
- PRKCD (protein kinase C delta): inhibitor; biochemical pActivity 5.66
- PRKCQ (protein kinase C theta): inhibitor; biochemical pActivity 5.8
- PRKD1 (protein kinase D1): inhibitor; biochemical pActivity 5.8
- PRKD2 (protein kinase D2): inhibitor; biochemical pActivity 5.72
- PRKDC (protein kinase, DNA-activated, catalytic subunit): inhibitor; biochemical pActivity 5.92
- PRKX (protein kinase cAMP-dependent X-linked catalytic subunit): inhibitor; biochemical pActivity 6.44
- PTK2 (protein tyrosine kinase 2): inhibitor; biochemical pActivity 6.76
- PTK2B (protein tyrosine kinase 2 beta): inhibitor; biochemical pActivity 6.89
- PTK6 (protein tyrosine kinase 6): inhibitor; biochemical pActivity 6.22
- RET (ret proto-oncogene): inhibitor; biochemical pActivity 6.62
- RIPK2 (receptor interacting serine/threonine kinase 2): inhibitor; biochemical pActivity 6.56
- RPS6KA3 (ribosomal protein S6 kinase A3): inhibitor; biochemical pActivity 6.01
- RPS6KA4 (ribosomal protein S6 kinase A4): inhibitor; biochemical pActivity 5.91
- RPS6KA6 (ribosomal protein S6 kinase A6): inhibitor; biochemical pActivity 6.9
- SIK2 (salt inducible kinase 2): inhibitor; biochemical pActivity 6.72
- SRC (SRC proto-oncogene, non-receptor tyrosine kinase): inhibitor; biochemical pActivity 6.87
- STK10 (serine/threonine kinase 10): inhibitor; biochemical pActivity 6.0
- TEC (tec protein tyrosine kinase): inhibitor; biochemical pActivity 6.04
- TNK1 (tyrosine kinase non receptor 1): inhibitor; biochemical pActivity 7.5
- TNK2 (tyrosine kinase non receptor 2): inhibitor; biochemical pActivity 6.97
- ULK1 (unc-51 like autophagy activating kinase 1): inhibitor; biochemical pActivity 6.52
- ULK3 (unc-51 like kinase 3): inhibitor; biochemical pActivity 5.84
- YES1 (YES proto-oncogene 1, Src family tyrosine kinase): inhibitor; biochemical pActivity 6.89
